TG(22:0/20:0/20:3n6)
Homo sapiens, Harmonizome dataset HMDB Metabolites of Enzymes

Link: http://www.hmdb.ca/metabolites/HMDB46369
Set type: metabolite
Association: protein-metabolite associations by manual literature curation
Measurement: association by literature curation

Genes (34):
- APOA1 (apolipoprotein A1)
- APOA4 (apolipoprotein A4)
- APOA5 (apolipoprotein A5)
- APOB (apolipoprotein B)
- APOC3 (apolipoprotein C3)
- APOE (apolipoprotein E)
- CD36 (CD36 molecule (CD36 blood group))
- CEL (carboxyl ester lipase)
- CES1 (carboxylesterase 1)
- CETP (cholesteryl ester transfer protein)
- CPT1A (carnitine palmitoyltransferase 1A)
- CPT1B (carnitine palmitoyltransferase 1B)
- CPT2 (carnitine palmitoyltransferase 2)
- DGAT1 (diacylglycerol O-acyltransferase 1)
- DGAT2 (diacylglycerol O-acyltransferase 2)
- LIPA (lipase A, lysosomal acid type)
- LIPC (lipase C, hepatic type)
- LIPE (lipase E, hormone sensitive type)
- LIPF (lipase F, gastric type)
- LIPG (lipase G, endothelial type)
- LPL (lipoprotein lipase)
- MGLL (monoglyceride lipase)
- MOGAT1 (monoacylglycerol O-acyltransferase 1)
- MOGAT2 (monoacylglycerol O-acyltransferase 2)
- MOGAT3 (monoacylglycerol O-acyltransferase 3)
- MTTP (microsomal triglyceride transfer protein)
- P4HB (prolyl 4-hydroxylase subunit beta)
- PLB1 (phospholipase B1)
- PNLIP (pancreatic lipase)
- PNLIPRP1 (pancreatic lipase related protein 1)
- PNLIPRP2 (pancreatic lipase related protein 2 (gene/pseudogene))
- PNPLA3 (patatin like domain 3, 1-acylglycerol-3-phosphate O-acyltransferase)
- PNPLA4 (patatin like domain 4, phospholipase and triacylglycerol lipase)
- SLC27A1 (solute carrier family 27 member 1)
